Organism: Homo sapiens
Source: Enrichr library BioPlex 2017
Set type: proteins that physically interact with the named protein or belong to its complex
Resource: http://bioplex.hms.harvard.edu/

Genes (16):
CSGALNACT2, GLB1L2, GLT8D2, GOLIM4, HTRA1, MT-ND5, NDUFA7, NDUFB5, NDUFB6, NDUFB8, NDUFB9, NDUFS4, PIGB, SLC9A1, UGT3A2, UGT8

Gene list: FUT1
